microRNA set: ZNF684
Species: Homo sapiens
Database: miEAA, NPInter mature

microRNAs (3):
hsa-miR-1271-3p, hsa-miR-182-3p, hsa-miR-96-5p
